Organism: Mus musculus
Source: Mouse Genome Informatics, Mammalian Phenotype annotations of single-gene genotypes

Genes whose perturbation gives this phenotype (2):
- Nox4 (NADPH oxidase 4): Nox4<tm1.1Hwsc>/Nox4<tm1.1Hwsc> PMID:20877715
- Mmp9 (matrix metallopeptidase 9): Mmp9<tm1Tvu>/Mmp9<tm1Tvu> PMID:18632868

Phenotype: enhanced blood-brain barrier function
increased ability of the group of barriers and transport systems in the brain capillary endothelium to control the entry of substances into the brain extracellular space from the blood
Identifier: MP:0031385
Synonyms: decreased BBB leakage; decreased BBB permeability; decreased blood-brain barrier leakage; decreased blood-brain barrier permeability; enhanced BBB function; improved BBB function
Parent terms: is a abnormal blood-brain barrier function
